# PMC8941473-advancesADV2021004558-suppl6.xlsx-TB-13 cells-Supplemental Table5 Down-regulated Genes With Bcl11a PU 1 Overlapping Peaks

Organism: Homo sapiens
Source: Enrichr library Rummagene signatures
Set type: gene sets mined from supplementary tables of open-access papers
Resource: https://rummagene.com/

Labelled down (575):
AAAS, ABCB9, ABCC4, ABHD11, ABR, ABTB1, ACIN1, ACOT13, ACOX1, ACTR6, ACY1, ADAM8, AGGF1, AGL, AGPAT2, AIM2, AKNA, AKT1S1, ALG1, ALG1L2, ALG6, ALKBH7, ALOX5, ANKRD16, ANKRD49,
ANTXR2, ANXA11, ANXA3, AP4S1, APTX, ARHGAP25, ARL8B, ARPC1A, ARRB1, ARRB2, ARRDC2, ASB2, ASCC1, ATF6B, ATG5, ATP2B1, ATP6V0B, ATP6V0D1, ATP6V1A, B3GNT8, BANK1, BATF, BCL7B, BFAR, BHLHE40,
BID, BLCAP, BLTP3B, BMP2K, BNIP3L, BRD9, BRPF1, BSCL2, BTD, BTG1, BTNL9, CAP1, CAPN7, CARS2, CASP3, CASS4, CAST, CBL, CBLL1, CBLL2, CCDC32, CCDC86, CCDC88B, CCL18, CCL3,
CCL3L1, CCL3L3, CCNDBP1, CCNJ, CCNL1, CD300LB, CD300LF, CD3G, CD68, CD72, CD74, CD9, CDK10, CDYL, CELA1, CENATAC, CEP120, CEP43, CERK, CFP, CHN2, CIRBP, CISD2, CISD3, CIZ1,
CLEC5A, CLK4, CLN5, CNOT7, CNPY4, CNR2, COL9A3, COMMD6, COMTD1, CPAP, CPT1C, CRIP1, CRYZL1, CSF1R, CSRNP1, CST3, CTSW, CUTC, CXCR5, CXXC1, CYB561D2, CYB5R4, CYTH4, CYTIP, DCAF15,
DCK, DDB2, DDX20, DDX28, DDX41, DGUOK, DHCR7, DHRS1, DHRS11, DHRS3, DHX16, DIPK1B, DNAJB4, DNAJC14, DNAJC24, DNAJC5, DNASE1L1, DOK1, DOK3, DPP9, DPY19L1, DTWD1, DUSP1, DUSP6, DYNC2I2,
DYNLT2B, DYRK3, EAPP, EBAG9, EEF2K, EGR1, EHBP1L1, EHD1, ERGIC2, ESPL1, ESR1, ESYT2, EVI2A, EXOC7, F10, F13A1, FAM110A, FAM43A, FBXL3, FBXO11, FBXW7, FHIP2B, FHOD1, FKBP2, FKBPL,
FLT3LG, FNIP1, FNIP2, FOXRED1, FOXRED2, FRMD4A, FTSJ3, FUCA1, FURIN, FYB1, FYRD1, G2E3, GAS2L3, GCNT1, GDA, GDAP2, GGH, GIMAP1, GIMAP5, GNA15, GNGT2, GNS, GPD2, GPR160, GPR171,
GPR34, GPS2, GPSM3, GRAMD1A, GTF2A1, HAUS8, HAVCR2, HCK, HDDC2, HGFAC, HK3, IER3, IER5, IFI35, IFNAR2, IFT122, IFT20, IKBIP, IL12RB2, IL17RA, IL1RN, IL3RA, IL4R, ILK, ING3,
INPP5A, INSIG1, INSIG2, INTS12, IRAK4, IRF2, IRF9, ISYNA1, ITGAM, ITGAX, ITGB1BP1, ITGB7, ITIH5, JAK1, JDP2, JOSD2, KAT2A, KBTBD2, KCNAB2, KCNE3, KCNK6, KCTD10, KCTD12, KCTD20, KCTD9,
KDM3A, KIF16B, KIF22, KIF23, KLF2, KTI12, LARP7, LBH, LCN2, LENG1, LEO1, LGALS3, LGALS3BP, LIN37, LIPT2, LITAF, LMAN2, LMO2, LONRF1, LRATD2, LRP4, LRRC20, LRRC8C, LSG1, LTB4R,
LYN, LYRM4, MAD2L1BP, MAP4K1, MAPKAPK2, MAVS, MBD2, MBTPS1, MED11, MED16, MED19, MED20, MED21, MED4, MEX3B, MFNG, MFSD1, MIB1, MICAL1, MIDN, MIS12, MLXIP, MMD, MND1, MPDU1,
MRPL18, MRPL45, MRPL48, MSH6, MSL1, MSL2, MSRA, MSTO1, MTIF2, MTMR12, MTMR6, MTRF1L, MYCBP, MYD88, MYL10, MYO1G, MYO5A, NAB1, NAGLU, NAT9, NCAPD3, NCBP2, NCBP2L, NCF1, NCF1B,
NCF1C, NCF4, NECAP1, NEDD9, NET1, NEURL3, NFAM1, NFIL3, NFKBIL1, NFYC, NGLY1, NIN, NME3, NOSIP, NPTN, NR1H2, NRBF2, NUDT14, NUDT18, NUFIP2, OSM, OTUD6B, P2RX1, P2RY14, PADI4,
PAF1, PALB2, PAN2, PAOX, PARP8, PCYOX1L, PCYT2, PDCD7, PDF, PECAM1, PEX12, PGAP2, PGD, PGF, PGLYRP1, PGLYRP2, PGS1, PHTF2, PIGF, PIK3C3, PIK3CG, PIK3R1, PIK3R5, PILRB, PIM2,
PKN2, PLA2G12A, PLXND1, PMAIP1, PNPLA7, POP7, POR, PPM1B, PPM1D, PPM1M, PPP1R11, PPP1R12A, PPP3CA, PPWD1, PREX1, PRKAA1, PRKAG2, PRKCB, PRPF3, PRR14, PRR3, PRR5, PSMB10, PSTPIP1, PSTPIP2,
PTPN22, PUS7L, PWWP2A, RAB24, RAB37, RAB4B, RABGEF1, RAD17, RAPGEF2, RAPSN, RASA1, RASA2, RASA3, RBM43, RBPMS2, RCHY1, REEP6, RETSAT, RFC1, RGP1, RGS1, RGS2, RHOB, RHOQ, RHOT2,
RIN3, RIPK3, RMND5B, RNF111, RNF149, RNF167, RNF19B, RNF44, RNH1, ROGDI, RPS6KA5, RRAGC, RRAS, RRP36, RSPRY1, RUFY1, S100A9, SEC63, SERTAD1, SETD1B, SH2D5, SH3BP2, SIN3A, SIRAL2, SKAP2,
SKIC2, SLC16A6, SLC19A2, SLC25A16, SLC2A1, SLC2A6, SLC30A6, SLC30A7, SLC33A1, SLC34A1, SLC35B3, SLC35C1, SLC35E2A, SLC35E2B, SLC39A1, SLC39A4, SLC43A2, SLC4A7, SLC66A3, SLC6A4, SLC7A11, SLPI, SMAP2, SMG7, SNAPIN,
SNX14, SNX20, SOCS3, SPAST, SPECC1, SPG21, SPN, SPP1, SPRN, SPSB3, STAG3, STARD4, STING1, STK17B, SUCNR1, SUSD1, SYNJ1, TAF1C, TAF5, TBCE, TBXAS1, TCIRG1, TDP2, TESC, TESK1,
TFB2M, TFRC, TGFBI, TGM2, TGOLN2, THOC5, THOC6, TIPARP, TJP3, TK2, TLE5, TM7SF2, TMEM120A, TMEM154, TMEM161B, TMEM170B, TMEM192, TMEM229B, TMEM40, TMEM71, TMPPE, TMUB2, TNFRSF13B, TNS4, TOE1,
TOP3A, TOPORS, TOR1AIP1, TPPP3, TPR, TRAF3IP2, TRAF3IP3, TRAF7, TRAPPC10, TRAPPC2L, TREM1, TREML2, TRIM11, TRIM13, TRIM25, TRMT1, TSC2, TSC22D3, TTC7B, TTC9C, TWF1, UBXN1, UNC119, USP38, VAV3,
VEGFB, VMA12, VPS4A, VPS53, VRK3, WDFY2, WDR24, WDR83, WHR1, XDH, XPC, XPNPEP3, YIPF2, YTHDC2, YTHDF3, ZBED4, ZBTB22, ZBTB9, ZC3H18, ZCCHC10, ZCCHC2, ZFP62, ZFYVE26, ZNHIT1, ZNRD2

Study: PMC8941473
